granulocytes
Homo sapiens, Harmonizome dataset GeneRIF Biological Term Annotations

Set type: biological term
Association: gene-biological term associations from literature-supported statements describing functions of genes
Measurement: association by literature curation

Genes (97):
- RUNX2 (RUNX family transcription factor 2)
- RAB27A (RAB27A, member RAS oncogene family)
- ICAM1 (intercellular adhesion molecule 1)
- RMDN3 (regulator of microtubule dynamics 3)
- SOCS1 (suppressor of cytokine signaling 1)
- OPRM1 (opioid receptor mu 1)
- LBR (lamin B receptor)
- NCAM1 (neural cell adhesion molecule 1)
- IL4R (interleukin 4 receptor)
- AIRE (autoimmune regulator)
- IL1RN (interleukin 1 receptor antagonist)
- DAPK2 (death associated protein kinase 2)
- CEACAM8 (CEA cell adhesion molecule 8)
- CD55 (CD55 molecule (Cromer blood group))
- LANCL2 (LanC like glutathione S-transferase 2)
- TLR6 (toll like receptor 6)
- ADGRE3 (adhesion G protein-coupled receptor E3)
- FCGR1A (Fc gamma receptor Ia)
- SLC2A3 (solute carrier family 2 member 3)
- ITGAX (integrin subunit alpha X)
- SLC2A4 (solute carrier family 2 member 4)
- TNF (tumor necrosis factor)
- CRYAB (crystallin alpha B)
- CD59 (CD59 molecule (CD59 blood group))
- ANPEP (alanyl aminopeptidase, membrane)
- C3 (complement C3)
- TKTL1 (transketolase like 1)
- GFI1 (growth factor independent 1 transcriptional repressor)
- PLSCR1 (phospholipid scramblase 1)
- CD177 (CD177 molecule)
- IL1B (interleukin 1 beta)
- FCGR2A (Fc gamma receptor IIa)
- ADAM8 (ADAM metallopeptidase domain 8)
- P2RY11 (purinergic receptor P2Y11)
- ESR2 (estrogen receptor 2)
- MMP9 (matrix metallopeptidase 9)
- CXCL8 (C-X-C motif chemokine ligand 8)
- CEACAM3 (CEA cell adhesion molecule 3)
- ICAM3 (intercellular adhesion molecule 3)
- JAK2 (Janus kinase 2)
- S100A9 (S100 calcium binding protein A9)
- SELPLG (selectin P ligand)
- TREM1 (triggering receptor expressed on myeloid cells 1)
- MYH9 (myosin heavy chain 9)
- RNASE2 (ribonuclease A family member 2)
- BPI (bactericidal permeability increasing protein)
- SPI1 (Spi-1 proto-oncogene)
- DEFA1 (defensin alpha 1)
- AKT1 (AKT serine/threonine kinase 1)
- SLC2A1 (solute carrier family 2 member 1)
- F3 (coagulation factor III, tissue factor)
- FOS (Fos proto-oncogene, AP-1 transcription factor subunit)
- CEACAM6 (CEA cell adhesion molecule 6)
- CLEC5A (C-type lectin domain containing 5A)
- TLR4 (toll like receptor 4)
- CEACAM1 (CEA cell adhesion molecule 1)
- PLAU (plasminogen activator, urokinase)
- NDRG1 (N-myc downstream regulated 1)
- IFNA1 (interferon alpha 1)
- FFAR2 (free fatty acid receptor 2)
- F2R (coagulation factor II thrombin receptor)
- ITGAM (integrin subunit alpha M)
- FCGR2B (Fc gamma receptor IIb)
- HGF (hepatocyte growth factor)
- MME (membrane metalloendopeptidase)
- MYC (MYC proto-oncogene, bHLH transcription factor)
- S100A8 (S100 calcium binding protein A8)
- S100A12 (S100 calcium binding protein A12)
- CYBA (cytochrome b-245 alpha chain)
- FCER1A (Fc epsilon receptor Ia)
- CD209 (CD209 molecule)
- HMGB1 (high mobility group box 1)
- FOLR1 (folate receptor alpha)
- LCN2 (lipocalin 2)
- CD14 (CD14 molecule)
- TLR2 (toll like receptor 2)
- CSF3R (colony stimulating factor 3 receptor)
- TIMP1 (TIMP metallopeptidase inhibitor 1)
- RIGI (RNA sensor RIG-I)
- NOS2 (nitric oxide synthase 2)
- CCL4 (C-C motif chemokine ligand 4)
- MPO (myeloperoxidase)
- MAPK14 (mitogen-activated protein kinase 14)
- CD24 (CD24 molecule)
- DEFA3 (defensin alpha 3)
- CXCL10 (C-X-C motif chemokine ligand 10)
- ELP6 (elongator acetyltransferase complex subunit 6)
- HVCN1 (hydrogen voltage gated channel 1)
- CYBB (cytochrome b-245 beta chain)
- DECR1 (2,4-dienoyl-CoA reductase 1)
- TRPM2 (transient receptor potential cation channel subfamily M member 2)
- TEK (TEK receptor tyrosine kinase)
- DIAPH1 (diaphanous related formin 1)
- TNFRSF1A (TNF receptor superfamily member 1A)
- TNFSF13 (TNF superfamily member 13)
- ITGB2 (integrin subunit beta 2)
- DEFA1B (defensin alpha 1B)
